Set: SKMLCK
Species: Homo sapiens
Database: Harmonizome dataset Kinase Library Serine Threonine Kinome Atlas
Description: myosin light chain kinase 2. This gene encodes a myosin light chain kinase, a calcium/calmodulin dependent enzyme, that is exclusively expressed in adult skeletal muscle. [provided by RefSeq, Jul 2008] (NCBI Entrez Gene Database, 85366)
Set type: kinase
Association: substrate-kinase associations from high-thorughput phosphoproteomics data
Measurement: protein phosphorylation by PSPA

Genes (100):
CIC, TOR4A, BAZ1B, KDM3B, CRY1, PCLO, GUCA1B, GPR161, MLPH, ZSWIM8, SH3PXD2A, PLIN5, TTC39B, MAP7D1, KAT5, KIF20B, EPS8, IRS2, PDE3B, ARHGEF11, ARHGEF12, EPB41, PPP1R10, NIBAN1, UACA,
CENPA, PRPF38B, NGEF, PELI1, WDR62, USP40, ADRB1, GTF2I, SF3B1, KCNQ1, ZC3HAV1, TRMT1L, PBRM1, ARHGAP17, PLEKHA5, DMXL1, CFTR, PLPP7, CRACR2B, CLDN23, SASH1, RECQL4, PHLDB1, MTMR10, NADK,
FKBP15, TPGS1, HEG1, KNL1, AQP2, SYNE1, STK10, HSD17B11, RAP1GAP, SRRM2, ARHGAP23, DRD4, RASGRP2, DSP, PCNT, GAS2L1, PABIR1, DDA1, NCOA6, FRYL, USP6NL, KLC4, KIF16B, FBXO41, ARHGAP22,
RAP1A, SMARCB1, MAST1, MAST2, NUMA1, MYO9B, ABCA7, RNF31, SPN, RASSF4, ZFP36L1, EI24, SETD1A, CDC27, RND3, GP1BA, CCDC9, NIFK, IRF2BP2, IRF2BP1, IRF2BPL, NCAPH, MYCN, RBM8A, USP13
